# transcription factor TFIIE complex

Organism: Drosophila melanogaster
Source: Gene Ontology annotations
Aspect: cellular component
Evidence codes: IBA biological aspect of ancestor; IEA electronic annotation; IPI physical interaction; ISS sequence or structural similarity

A transcription factor which in humans consists of a complex of two alpha and two beta chains. Recruits TFIIH to the initiation complex and helps activate both RNA polymerase II and TFIIH.

Genes annotated directly (2):
- TfIIEalpha (Transcription factor IIEalpha): part of, IPI PMID:9012800; IPI with TfIIEbeta PMID:9012800; IBA; ISS PMID:10908585
- TfIIEbeta (Transcription factor IIEbeta): part of, IPI PMID:9012800; IPI with TfIIEalpha PMID:9012800; IEA; IBA

Identifier: GO:0005673
Parent terms: is a RNA polymerase II transcription regulator complex; part of RNA polymerase II, holoenzyme
